# negative regulation of mast cell degranulation (GO:0043305)

Organism: Mus musculus
Source: miEAA, GO Annotations indirect mature

microRNAs (34):
- mmu-miR-105
- mmu-miR-1194
- mmu-miR-129-1-3p
- mmu-miR-129-2-3p
- mmu-miR-150-5p
- mmu-miR-1896
- mmu-miR-24-3p
- mmu-miR-291a-3p
- mmu-miR-291a-5p
- mmu-miR-291b-5p
- mmu-miR-294-3p
- mmu-miR-295-3p
- mmu-miR-302a-3p
- mmu-miR-302b-3p
- mmu-miR-302d-3p
- mmu-miR-3064-5p
- mmu-miR-3085-3p
- mmu-miR-3087-3p
- mmu-miR-30a-5p
- mmu-miR-30b-5p
- mmu-miR-30c-5p
- mmu-miR-30d-5p
- mmu-miR-30e-5p
- mmu-miR-3106-5p
- mmu-miR-3110-5p
- mmu-miR-3470b
- mmu-miR-3471
- mmu-miR-384-5p
- mmu-miR-5101
- mmu-miR-5125
- mmu-miR-5127
- mmu-miR-546
- mmu-miR-653-5p
- mmu-miR-713
